Organism: Escherichia coli K-12
Source: Gene Ontology annotations
Aspect: molecular function
Evidence codes: IEA electronic annotation

Genes annotated directly (1):
- argA (N-acetylglutamate synthase): enables, IEA

GO term: L-glutamate N-acetyltransferase activity, acting on acetyl-CoA as donor
Catalysis of the reaction: L-glutamate + acetyl-CoA = N-acetyl-L-glutamate + CoA + H+.
Identifier: GO:0004042
Synonyms: acetyl-CoA:L-glutamate N-acetyltransferase activity
Parent terms: is a L-amino-acid N-acetyltransferase activity
